Organism: Homo sapiens
Source: Harmonizome dataset Rummagene Transcription Factor Associations 2026
Set type: transcription factor
Association: gene-transcription factor associations from automated text-mining of biomedical literature
Measurement: association by text-mining

Genes (753):
ABCG2, ABHD17A, ACE, ACTA2, ACTB, ACTN1, ACTR2, ACVRL1, ADAM10, ADAM15, ADARB1, ADGRE5, ADH7, ADIPOR1, ADRA2A, AFAP1L2, AGPAT5, AHNAK, AKAP11, AKAP9, AKR1A1, ALPL, AMD1, AMIGO2, AMOTL2,
ANPEP, ANXA1, ANXA2, ANXA7, AP2B1, APLP2, ARHGAP17, ARHGAP20, ARHGAP5, ARHGEF12, ARHGEF15, ARL15, ARL5B, ARL6IP1, ARMCX4, ARRB1, ASCC3, ATIC, ATP2A3, ATP5F1C, ATP5F1E, ATP5MF, ATP5MG, ATP5MK, ATP6V0A2,
ATP8B2, ATRAID, ATXN2, AZIN1, B2M, BANF1, BAZ1B, BCAM, BCL10, BCL7B, BGN, BMP4, BMPR2, BPGM, BPTF, BTBD3, BTBD7, BTG1, C1QA, CADPS2, CALD1, CALM1, CALU, CAMK4, CAPRIN1,
CASP8AP2, CAV1, CAVIN1, CAVIN2, CBFA2T3, CCAR1, CCDC141, CCDC3, CCN1, CCN2, CCND2, CCND3, CCSER2, CCT2, CD200, CD2AP, CD34, CD93, CDC42EP3, CDC42SE1, CDH13, CDKAL1, CDKN1C, CEACAM1, CEBPG,
CENPT, CGNL1, CHP2, CHST12, CHSY1, CIRBP, CLDN5, CLEC14A, CLEC1A, CLIC5, CLTB, CMIP, CMKLR1, CMTM6, CNIH4, CNN1, CNOT12, COL18A1, COL3A1, COL4A1, COL4A4, COL5A2, COMT, COPE, COX5A,
COX6C, COX7A2, COX7B, COXFA4, CP, CPNE2, CPNE3, CPNE8, CREB3L2, CRLF2, CSE1L, CSRP2, CST3, CTNNB1, CTPS1, CTSC, CTSL, CTTN, CXCL1, CXCL12, CXCL16, CYFIP1, CYP1B1, CYTL1, DAB2,
DAZAP1, DBP, DCN, DCPS, DCTN5, DDAH1, DDIT4, DDX17, DHRS3, DHX15, DLL1, DMTN, DNAJA1, DNAJC10, DNAJC13, DOK4, DPH5, DRAP1, DUSP1, DUSP6, ECE1, ECM1, ECM2, EDN1, EEF2,
EFHD1, EGFL7, EHBP1L1, EIF3A, EIF3H, EIF4A2, EIF4B, EIF4G3, ELN, ELOB, ELOC, ELOVL7, EMC7, EMCN, EML1, EMP2, ENG, ENTPD1, ENY2, EPHX1, EPHX2, ERC1, ERH, ERN1, ESD,
ESYT2, ETV3, F2R, FABP4, FAM120A, FAM135A, FAM20B, FAM3C, FAT1, FAU, FBLIM1, FBLN5, FBN1, FBXO34, FGD5, FGFR1, FGFR3, FKBP10, FKBP2, FLII, FLNB, FLRT1, FLT1, FMO2, FMO5,
FN1, FNBP1, FOSB, FOXC1, FOXN2, FOXN3, FOXP1, FRMD3, FRZB, FSD1L, FSTL1, GABARAP, GADD45B, GAN, GAS6, GBP2, GBP4, GBP7, GCN1, GCNT1, GCNT2, GDA, GGTA1, GIMAP1, GIT1,
GJA4, GLS, GLUD1, GNAQ, GNG11, GOLIM4, GOLM1, GOSR2, GPRC5A, GPS2, GSDMD, GSN, GSTO1, GUCY1A1, GXYLT2, H1-0, H2AZ2, H3-3B, HBEGF, HERC6, HEXA, HEY1, HIF1A, HIGD1A, HIP1,
HLF, HLTF, HLX, HM13, HNRNPA1, HNRNPC, HNRNPH2, HNRNPUL1, HOOK3, HOXA10, HOXB5, HOXB6, HSP90AA1, HSPA12B, HSPA1A, HSPA1B, HSPA4, HSPA4L, HSPA5, HSPA8, HSPB1, HSPD1, HSPG2, HSPH1, HTRA1,
HYAL2, ICAM1, ID1, ID2, ID3, IDH2, IER3, IFIH1, IFNAR1, IFT43, IGF2, IGFBP3, IGFBP4, IGFBP7, IL6ST, ILF2, IMP3, INPP5K, ISG15, IST1, ITGA9, ITPKB, JADE1, JPT1, KALRN,
KCMF1, KCNN4, KCTD12, KDELR2, KDM6A, KIF26A, KLC1, KLF3, KLHL6, KLK10, KMT2E, KPNA4, LAMA5, LAMB2, LARS2, LGALS1, LGMN, LIFR, LIMCH1, LIMS2, LITAF, LMCD1, LMO4, LOX, LPAR4,
LRG1, LRP6, LRRC41, LSR, LTBP3, LTBP4, LY6E, LYL1, LYSMD2, MACF1, MAFB, MAGI3, MAGT1, MAL, MALL, MAN1B1, MAP1A, MAP3K11, MAP4, MAP6, MAP7D1, MAPK8IP3, MAPKAP1, MAST4, MBD3,
MCAM, MED13, MERTK, MESD, MFAP5, MFGE8, MGA, MGST3, MICOS10, MIMS1, MLLT3, MLLT6, MMP2, MOB1A, MOB2, MPDZ, MPRIP, MRPL51, MRPS5, MSI2, MSL1, MTSS1, MTURN, MVB12A, MXRA7,
MYADM, MYL9, MYO1C, MYO1D, MYO5A, MYOF, MYZAP, N4BP3, NAA15, NAPA, NCK1, NCKAP1, NCOA3, NDUFA10, NDUFA5, NDUFA6, NDUFB4, NDUFC2, NEBL, NEDD9, NEK7, NETO2, NFAT5, NFE2L1, NFIC,
NFIX, NFKBIA, NHERF2, NIPBL, NOS3, NR1D2, NR4A1, NR4A2, NTN1, NUAK1, NUDCD3, NUPR1, NUS1, NXN, OTUD7B, P4HA1, P4HA3, PALLD, PALM, PALMD, PAM, PARM1, PBX1, PCBD2, PDGFRB,
PDIK1L, PDLIM1, PDLIM2, PDLIM5, PECAM1, PFKFB3, PGAP4, PHC3, PHF3, PHIP, PICALM, PIPOX, PKHD1L1, PKN2, PKP4, PLA2G4A, PLCB4, PLEC, PLEK2, PLEKHA6, PLPP3, PLSCR2, PLTP, PLXDC2, PLXNA2,
PMEPA1, PNRC2, PODXL, PON2, PON3, PPFIA1, PPIC, PPL, PPP1CB, PPP1R12A, PPP1R15A, PPP1R16B, PPP2R2D, PRDX3, PROS1, PRSS23, PSEN2, PSMB4, PSMB5, PSMD5, PSME2, PTGES3, PTGIS, PTGS1, PTGS2,
PTHLH, PTMS, PTOV1, PTP4A2, PTPN1, PTPN14, PTPRB, PTPRJ, PTPRR, PXDC1, QSOX1, RAB18, RABEP1, RAD23B, RALGAPA1, RARG, RASA2, RASD1, RASSF3, RB1CC1, RBBP4, RBM3, RBP1, REPS1, REST,
RFK, RGS10, RHOB, RICTOR, ROCK1, ROCK2, RPL12, RPL13A, RPL14, RPL18, RPL22L1, RPL23, RPL24, RPL29, RPL3, RPL30, RPL32, RPL34, RPL35, RPL35A, RPL36, RPL36A, RPL36AL, RPL37, RPL37A,
RPL38, RPL39, RPL41, RPL6, RPL7, RPL8, RPL9, RPLP0, RPLP2, RPS10, RPS11, RPS12, RPS13, RPS15A, RPS16, RPS18, RPS19, RPS2, RPS20, RPS21, RPS24, RPS25, RPS26, RPS27, RPS27A,
RPS28, RPS29, RPS4X, RPS8, RPSA, S100A10, S100A11, S100A4, SACS, SAMD12, SAMD9L, SAMHD1, SBDS, SCD5, SCMH1, SCX, SDC1, SEC61G, SEC62, SELENOF, SELENOK, SELENOS, SENP3, SENP6, SEPTIN4,
SERPINE1, SERPINE2, SERPING1, SERPINH1, SETD3, SETD7, SFRP1, SFRP2, SGK1, SGMS2, SHE, SHISA5, SHISA9, SKIL, SKP1, SLC12A7, SLC25A24, SLC25A5, SLC25A51, SLC39A1, SLC3A2, SLC66A2, SLC66A3, SLC6A6, SLCO2A1,
SLCO3A1, SLIRP, SMAP1, SMARCA2, SMARCE1, SMN1, SMOC1, SMPD3, SNCG, SNRPE, SOCS3, SOD1, SOX4, SP100, SP140, SPARC, SPECC1, SPTBN1, SRSF2, SSR4, ST6GALNAC2, ST7L, ST8SIA6, STK10, STK24,
STMN2, STRN3, STUB1, STXBP5, SULF1, SULF2, SUMO2, SWAP70, SYNCRIP, SYNE2, SYNPO, SYT7, TAF1D, TAGLN, TAP2, TASOR, TAX1BP1, TBX1, TCF4, TCP1, TEF, TGM2, THBD, THBS1, THRA,
TIA1, TIE1, TIMM17A, TINAGL1, TLN2, TLNRD1, TM2D1, TM6SF1, TMBIM6, TMEM131, TMEM158, TMEM165, TMEM176A, TMEM176B, TMEM184B, TMEM238, TMEM255B, TMEM258, TMEM259, TMEM263, TMEM44, TMEM88, TMOD3, TNFAIP2, TOMM20,
TPD52L2, TPPP3, TPT1, TRAK1, TRIM24, TRIM28, TRIM8, TRIOBP, TSC22D2, TSC22D3, TSHZ1, TSPAN14, TSPAN2, TSPAN3, TSPAN4, TSPAN6, TSPAN9, TULP4, TXNDC5, TXNIP, TYW5, U2AF2, UACA, UAP1L1, UBALD2,
UBAP2L, UBC, UBL7, UBR1, UGGT2, UHMK1, UQCRFS1, USF3, USP24, UTRN, VANGL1, VDAC2, VIPR1, VPS52, WDR45B, WFDC1, WLS, YBX3, YWHAG, YWHAH, ZBTB10, ZBTB20, ZBTB4, ZBTB46, ZBTB7A,
ZFP57, ZFP91, ZHX3

Gene set: PMC11563688-jci-134-173448-s017.xlsx-EC2-gene_TCF15
Study: PMC11563688
